microRNA set: target-directed miRNA degradation (GO:0140958)
Species: Homo sapiens
Database: miEAA, GO Annotations indirect mature

microRNAs (70):
- hsa-miR-106a-5p
- hsa-miR-106b-5p
- hsa-miR-125a-5p
- hsa-miR-130b-5p
- hsa-miR-132-3p
- hsa-miR-146a-3p
- hsa-miR-149-5p
- hsa-miR-150-5p
- hsa-miR-17-5p
- hsa-miR-186-3p
- hsa-miR-1910-3p
- hsa-miR-1976
- hsa-miR-200b-3p
- hsa-miR-200c-3p
- hsa-miR-20a-5p
- hsa-miR-20b-5p
- hsa-miR-212-3p
- hsa-miR-216b-5p
- hsa-miR-222-3p
- hsa-miR-302a-3p
- hsa-miR-302b-3p
- hsa-miR-302c-3p
- hsa-miR-302d-3p
- hsa-miR-302e
- hsa-miR-372-3p
- hsa-miR-373-3p
- hsa-miR-3909
- hsa-miR-4279
- hsa-miR-429
- hsa-miR-4424
- hsa-miR-450b-3p
- hsa-miR-4514
- hsa-miR-4539
- hsa-miR-4645-5p
- hsa-miR-4673
- hsa-miR-4678
- hsa-miR-4692
- hsa-miR-4713-3p
- hsa-miR-4722-3p
- hsa-miR-4724-5p
- hsa-miR-4740-3p
- hsa-miR-4753-3p
- hsa-miR-4762-5p
- hsa-miR-4766-5p
- hsa-miR-4771
- hsa-miR-484
- hsa-miR-512-3p
- hsa-miR-519d-3p
- hsa-miR-520a-3p
- hsa-miR-520b-3p
- hsa-miR-520c-3p
- hsa-miR-520d-3p
- hsa-miR-520e-3p
- hsa-miR-526b-3p
- hsa-miR-552-3p
- hsa-miR-5571-5p
- hsa-miR-5683
- hsa-miR-619-5p
- hsa-miR-638
- hsa-miR-6506-5p
- hsa-miR-6511a-5p
- hsa-miR-6727-3p
- hsa-miR-6747-3p
- hsa-miR-6778-3p
- hsa-miR-6780a-3p
- hsa-miR-6852-3p
- hsa-miR-7158-3p
- hsa-miR-769-3p
- hsa-miR-92a-3p
- hsa-miR-93-5p
